Organism: Mus musculus
Source: TFLink, small- and large-scale evidence

Targets (434):
Ctc1, H2-T24, Fam124b, Oxr1, Cacng2, H1f3, Ube2e1, Ccdc162, Zfp1004, Yars2, Commd3, Tbx3, Chd2, H2bc22, Usp10, Tm6sf1, Sbno1, Chit1, H2bc7, Tdh, Ftl1, Cep112, Nrf1, Snx10, Arsg,
Tgtp2, Trip12, Fam169a, H3-3a, Gpr19, Cdhr18, Cpsf4l, Gm14443, Bdnf, Klf4, H2ac4, Hist1h2ap, Nbr1, Ssr2, Or8u8, Cerkl, Neurod4, Ntn1, Capzb, Gm10720, Pura, Sfrp4, Il33, Tmsb15l, Snx13,
Snx1, Twf1, H2bc4, Gpd2, Myo6, Fis1, 1700109H08Rik, Prdx1, Apol6, Cxcl11, Chm, Egr1, Atp6v0a4, Kcnj8, Fli1, Gapdh, Tmem131l, Usp49, Pcbp2, Eddm13, Ehf, Galnt2, Stk38, Slc25a40, Rnf125,
Mfsd11, Rerg, Dnah14, Prickle1, Rbp7, Ogt, Sec11a, Bbs2, Adcyap1, Pef1, Nop58, Lrpap1, Xiap, Slc38a2, Srsf2, H2ax, Dusp1, Etv5, Dner, Prkci, Klhl5, H2ac6, Rpl10a, Dennd2c, Eapp,
Btbd8, Adgrl2, Sms, Fbxo15, Prcc, Skap2, Pag1, Mcc, Msh4, Nup160, Cept1, Elovl6, Crlf1, Ptk2b, Pde7b, Rev1, Atf7ip, Dpm1, Rabgap1l, Gtf3c6, Rgs12, Tfpi, Foxn3, Brd2, Tgm4,
Upp1, Fundc1, Trbv31, Tceal8, Defb1, Asxl1, Rcc1, Hmgxb4, Supt7l, Gm14393, Zfp933, Zfp74, Grb2, H2ac15, Gm12185, Barhl1, Pdzk1, Cacng3, Ang2, Stmn1, Creb3l2, Scmh1, Peli2, Lcp1, Ralgapb,
Fancd2os, Rbpj, H2ac13, Vwa3b, Wrap53, 2700049A03Rik, Capsl, Ucn, Fgfbp1, Madd, Lmo4, Mrpl4, Cyth3, Xpa, Snx5, Grcc10, Nfyc, Mtf2, Igf1, Zfas1, Cimip4, Tmsb15b1, Trp53bp1, Tmem11, Mtus1,
Mras, Ctbp2, Vwc2l, Tmcc1, Lmbrd1, Ttc39d, Htr1a, Lrrtm3, Eif4g2, H2bc12, Prrc2a, Armcx1, Mcl1, Chrna9, Gramd1a, Slc2a3, Ap2a2, Itga6, Pax6, Glra2, Slc39a3, Pomp, Acsl6, Poldip3, Alg13,
Srsf7, Hspa8, Pclo, Sirt1, Ldlrad3, Zfp975, Ca3, Gm21738, Eef1a1, Garin1a, Tob1, H1f1, Rdh10, Nudt3, Slco2a1, Alyref2, Apela, Meis3, Rfc4, B3galt4, Casd1, Ghsr, Eif4a2, Mroh6, Spink1,
Avpi1, Cdc23, Tg, H2ac23, Aasdh, Mgme1, Tesc, Vangl1, Cntnap5b, Snapc5, Rps20, Arsi, H3c1, Atp6v0a1, Frmd4b, Mrfap1, Cep120, Trmt13, Tti2, Spic, Pml, Slc9a2, Spp1, Plcd4, Ebi3,
Cadps, Abi3, Atp8a1, Znfx1, Mbnl1, Aloxe3, Ca10, Fgfr1, Uba2, Agtrap, Tbc1d15, Arl5b, Traf3ip2, Omg, Skp1, Noct, Zc3h10, Zfand6, Mobp, Anxa11, Foxp1, Or2t43, Ndrg4, Oas1a, H1f4,
Tmem141, Tpd52, Ddx60, Tdrp, Med16, Prps1, N4bp2, H2ac8, Fgfr2, Dapk3, Slc39a14, Kat6a, Trem2, Emc4, Bola2, Lrrc2, Armc9, Arf4, Cd2, Polg2, Ccdc92b, Mrpl58, Mapk8ip2, Fhit, Tmem220,
Tgm3, Gjb3, H4c1, Pramel7, Ttn, Ackr4, Lss, Stx1a, Rpl3, Eif4e1b, Pcdhgc4, Slc4a1ap, Gm10717, Schip1, Afp, Cdh2, Dnajb4, Zfp212, Rlim, Fth1, Tex14, Rnf182, Nefm, H1f2, Ctxn2,
Ighv8-2, Npdc1, Sulf1, Tlr3, Lpar1, H2ac7, Tmem63b, Gm10715, Slc5a11, Tgtp1, Nnmt, Adgrg5, Mroh3, Sbds, H2bc3, Mtcl1, Hmga1, Arl6ip1, Mdm4, Hecw2, Mcf2, Gngt2, Atxn7l1, Rpgrip1, Glra1,
Jarid2, Cacnb1, Hnrnpu, Ubb, Lhx3, Rps26, Fmr1nb, Cdkl3, Rad23a, Tph2, Scrt1, Plekha1, Rabgef1, Gm10722, Pbx4, Lpar6, Adgrb3, Golga1, Pdzd2, Trim69, Setd5, Slc25a1, Trim36, Lamc3, 2210418O10Rik,
Gbp5, Vps51, H2ac11, Porcn, Mroh1, Ubc, Dbf4, Oas1g, Cadps2, Krt86, Cbx2, Urgcp, Scamp1, Ipo11, Irak3, Liph, Kctd4, Hs3st2, Slc60a2c, Zfp976, Igf2bp2, Csdc2, Scn2a, Arl8b, Arhgap12,
Cyb5r4, Slc7a3, Polr2a, Cfap70, H2ac12, Mageb16, Timp4, Rxfp3, Gjc1, Cpeb3, Dok2, H2bc18, Abca4, Gls, Pgk1, H3c2, Gm11168, Abcg2, Myo10, Hlf, Mterf2, Scg2, Clk4, Gid8, Fbll1,
Il1rapl1, Gm20715, Cntnap2, Dhx32, Thrap3, H2ac22, Cidea, Klhl26, Ptges3

Transcription factor: Foxd3 (forkhead box D3)
